Organism: Pseudomonas aeruginosa PAO1
Source: Gene Ontology annotations
Aspect: biological process
Evidence codes: IEA electronic annotation

Genes annotated directly (3):
- flgD (flagellar basal body rod modification protein): involved in, IEA
- flhF (flagellar biosynthesis regulator FlhF): involved in, IEA
- fliO (flagellar protein FliO): involved in, IEA

Further genes annotated to more specific terms (16):
amrZ, flgJ, flgK, flhA, flhB, fliE, fliI, fliP, fliQ, fliR, PA1095, PA1692, PA3350, PA3352, pscR, waaL

GO term: bacterial-type flagellum organization
A process that is carried out at the cellular level which results in the assembly, arrangement of constituent parts, or disassembly of a bacterial-type flagellum, a motor complex composed of an extracellular helical protein filament coupled to a rotary motor embedded in the cell envelope which functions in cell motility.
Identifier: GO:0044781
Parent terms: is a organelle organization; is a cell projection organization
Child terms with annotated genes: bacterial-type flagellum assembly (16)
